microRNA set: positive regulation of chondrocyte proliferation (GO:1902732)
Species: Homo sapiens
Database: miEAA, GO Annotations indirect mature

microRNAs (57):
- hsa-let-7b-5p
- hsa-miR-1-3p
- hsa-miR-101-3p
- hsa-miR-101-5p
- hsa-miR-105-5p
- hsa-miR-124-3p
- hsa-miR-1247-5p
- hsa-miR-1323
- hsa-miR-136-5p
- hsa-miR-138-5p
- hsa-miR-140-5p
- hsa-miR-145-5p
- hsa-miR-181b-5p
- hsa-miR-199a-5p
- hsa-miR-206
- hsa-miR-214-3p
- hsa-miR-218-5p
- hsa-miR-3191-5p
- hsa-miR-3194-3p
- hsa-miR-329-3p
- hsa-miR-335-5p
- hsa-miR-338-5p
- hsa-miR-34a-5p
- hsa-miR-362-3p
- hsa-miR-3664-5p
- hsa-miR-3714
- hsa-miR-3910
- hsa-miR-412-3p
- hsa-miR-4691-5p
- hsa-miR-4743-3p
- hsa-miR-4768-5p
- hsa-miR-4778-5p
- hsa-miR-4793-5p
- hsa-miR-495-3p
- hsa-miR-506-3p
- hsa-miR-515-5p
- hsa-miR-5196-3p
- hsa-miR-519e-5p
- hsa-miR-524-5p
- hsa-miR-548o-3p
- hsa-miR-5691
- hsa-miR-592
- hsa-miR-6728-3p
- hsa-miR-6740-3p
- hsa-miR-6754-3p
- hsa-miR-6792-3p
- hsa-miR-6805-3p
- hsa-miR-6809-3p
- hsa-miR-6817-3p
- hsa-miR-6833-3p
- hsa-miR-6837-3p
- hsa-miR-6845-3p
- hsa-miR-6873-3p
- hsa-miR-6884-3p
- hsa-miR-7110-3p
- hsa-miR-8485
- hsa-miR-942-5p
